Organism: Drosophila melanogaster
Source: Alliance of Genome Resources disease annotations
Evidence codes: IEA electronic annotation

Associated genes (1):
- sicily (severe impairment of CI with lengthened youth): implicated, CEC (sicily<H>) PMID:23509070; CEC (sicily<A>) PMID:23509070; CEC (sicily<B>) PMID:23509070; 3 more | implicated via orthology, IEA based on NDUFAF6 (Hsa)

Disease: nuclear type mitochondrial complex I deficiency 17
A nuclear type mitochondrial complex I deficiency that has material basis in homozygous or compound heterozygous mutation in the NDUFAF6 gene on chromosome 8q22.1.
Identifier: DOID:0112078
Synonyms: MC1DN17
Parent terms: is a autosomal recessive disease; is a nuclear type mitochondrial complex I deficiency
